# regulation of dopamine secretion (GO:0014059)

Organism: Homo sapiens
Source: miEAA, GO Annotations indirect mature

microRNAs (266):
hsa-let-7a-5p, hsa-let-7b-3p, hsa-let-7b-5p, hsa-let-7c-5p, hsa-let-7d-5p, hsa-let-7e-5p, hsa-let-7f-5p, hsa-let-7g-5p, hsa-let-7i-5p, hsa-miR-100-3p, hsa-miR-106b-5p, hsa-miR-10b-5p, hsa-miR-1207-5p, hsa-miR-1249-5p, hsa-miR-1252-5p, hsa-miR-1253, hsa-miR-125b-2-3p, hsa-miR-1266-3p, hsa-miR-127-5p, hsa-miR-1291, hsa-miR-1303, hsa-miR-130b-5p, hsa-miR-134-3p, hsa-miR-139-3p, hsa-miR-139-5p,
hsa-miR-142-3p, hsa-miR-143-3p, hsa-miR-143-5p, hsa-miR-146a-5p, hsa-miR-153-3p, hsa-miR-155-3p, hsa-miR-16-5p, hsa-miR-181a-5p, hsa-miR-1827, hsa-miR-185-5p, hsa-miR-193b-5p, hsa-miR-196a-5p, hsa-miR-19a-3p, hsa-miR-19b-3p, hsa-miR-202-3p, hsa-miR-204-5p, hsa-miR-205-3p, hsa-miR-211-5p, hsa-miR-218-5p, hsa-miR-2355-5p, hsa-miR-26a-1-3p, hsa-miR-26a-2-3p, hsa-miR-26b-5p, hsa-miR-296-5p, hsa-miR-297,
hsa-miR-3065-5p, hsa-miR-3074-5p, hsa-miR-30a-3p, hsa-miR-30c-1-3p, hsa-miR-30c-2-3p, hsa-miR-30d-3p, hsa-miR-30e-3p, hsa-miR-3129-3p, hsa-miR-3130-3p, hsa-miR-3150b-3p, hsa-miR-3154, hsa-miR-3171, hsa-miR-3179, hsa-miR-3187-3p, hsa-miR-3190-5p, hsa-miR-3192-5p, hsa-miR-3202, hsa-miR-329-3p, hsa-miR-335-5p, hsa-miR-342-3p, hsa-miR-34a-5p, hsa-miR-34b-3p, hsa-miR-34c-5p, hsa-miR-3616-5p, hsa-miR-362-3p,
hsa-miR-3675-3p, hsa-miR-3685, hsa-miR-375-3p, hsa-miR-377-3p, hsa-miR-382-5p, hsa-miR-3911, hsa-miR-3915, hsa-miR-3919, hsa-miR-3926, hsa-miR-3928-3p, hsa-miR-3928-5p, hsa-miR-3929, hsa-miR-3941, hsa-miR-421, hsa-miR-4258, hsa-miR-4270, hsa-miR-4272, hsa-miR-4277, hsa-miR-4292, hsa-miR-4306, hsa-miR-4307, hsa-miR-4311, hsa-miR-4328, hsa-miR-433-3p, hsa-miR-4434,
hsa-miR-4435, hsa-miR-4436b-3p, hsa-miR-4441, hsa-miR-4446-5p, hsa-miR-4455, hsa-miR-4458, hsa-miR-4476, hsa-miR-4478, hsa-miR-4481, hsa-miR-4487, hsa-miR-449b-3p, hsa-miR-4500, hsa-miR-4514, hsa-miR-4516, hsa-miR-4525, hsa-miR-455-3p, hsa-miR-4632-5p, hsa-miR-4643, hsa-miR-4644, hsa-miR-4649-3p, hsa-miR-4655-5p, hsa-miR-4659a-3p, hsa-miR-4659b-3p, hsa-miR-466, hsa-miR-4672,
hsa-miR-4678, hsa-miR-4684-5p, hsa-miR-4688, hsa-miR-4691-3p, hsa-miR-4692, hsa-miR-4693-3p, hsa-miR-4699-3p, hsa-miR-4701-5p, hsa-miR-4707-3p, hsa-miR-4707-5p, hsa-miR-4711-3p, hsa-miR-4719, hsa-miR-4722-5p, hsa-miR-4742-5p, hsa-miR-4745-5p, hsa-miR-4755-3p, hsa-miR-4755-5p, hsa-miR-4756-3p, hsa-miR-4760-3p, hsa-miR-4763-3p, hsa-miR-4768-3p, hsa-miR-4770, hsa-miR-4775, hsa-miR-4784, hsa-miR-4786-3p,
hsa-miR-4789-3p, hsa-miR-4793-3p, hsa-miR-4795-5p, hsa-miR-4796-3p, hsa-miR-4798-5p, hsa-miR-483-5p, hsa-miR-485-5p, hsa-miR-490-3p, hsa-miR-493-5p, hsa-miR-5003-3p, hsa-miR-5006-3p, hsa-miR-5010-5p, hsa-miR-505-3p, hsa-miR-511-3p, hsa-miR-513b-5p, hsa-miR-514b-5p, hsa-miR-5192, hsa-miR-520g-3p, hsa-miR-520h, hsa-miR-544a, hsa-miR-545-5p, hsa-miR-548ac, hsa-miR-548ae-3p, hsa-miR-548ah-3p, hsa-miR-548aj-3p,
hsa-miR-548am-3p, hsa-miR-548aq-3p, hsa-miR-548bb-3p, hsa-miR-548d-3p, hsa-miR-548h-3p, hsa-miR-548j-3p, hsa-miR-548m, hsa-miR-548s, hsa-miR-548x-3p, hsa-miR-548z, hsa-miR-5583-5p, hsa-miR-5587-3p, hsa-miR-567, hsa-miR-5683, hsa-miR-5703, hsa-miR-573, hsa-miR-583, hsa-miR-584-3p, hsa-miR-588, hsa-miR-603, hsa-miR-606, hsa-miR-6088, hsa-miR-609, hsa-miR-614, hsa-miR-623,
hsa-miR-627-3p, hsa-miR-634, hsa-miR-6499-3p, hsa-miR-651-3p, hsa-miR-6516-5p, hsa-miR-665, hsa-miR-6721-5p, hsa-miR-6731-3p, hsa-miR-6731-5p, hsa-miR-6735-5p, hsa-miR-6743-3p, hsa-miR-6743-5p, hsa-miR-6748-5p, hsa-miR-6754-5p, hsa-miR-6759-5p, hsa-miR-6760-5p, hsa-miR-6763-3p, hsa-miR-6770-5p, hsa-miR-6772-5p, hsa-miR-6775-3p, hsa-miR-6778-3p, hsa-miR-6788-5p, hsa-miR-6791-5p, hsa-miR-6793-5p, hsa-miR-6795-3p,
hsa-miR-6795-5p, hsa-miR-6797-5p, hsa-miR-6798-5p, hsa-miR-6804-5p, hsa-miR-6806-3p, hsa-miR-6808-5p, hsa-miR-6825-5p, hsa-miR-6826-3p, hsa-miR-6832-3p, hsa-miR-6841-3p, hsa-miR-6849-3p, hsa-miR-6856-3p, hsa-miR-6873-5p, hsa-miR-6875-3p, hsa-miR-6876-5p, hsa-miR-6878-5p, hsa-miR-6879-5p, hsa-miR-6884-5p, hsa-miR-6887-3p, hsa-miR-6887-5p, hsa-miR-6893-5p, hsa-miR-7-5p, hsa-miR-7106-5p, hsa-miR-7109-5p, hsa-miR-711,
hsa-miR-7152-5p, hsa-miR-7159-5p, hsa-miR-7160-3p, hsa-miR-7160-5p, hsa-miR-7162-3p, hsa-miR-765, hsa-miR-7843-5p, hsa-miR-7847-3p, hsa-miR-7851-3p, hsa-miR-8064, hsa-miR-8085, hsa-miR-8485, hsa-miR-874-5p, hsa-miR-940, hsa-miR-95-5p, hsa-miR-98-5p
